# CTAGE family (CTAGE)

Organism: Homo sapiens
Source: HGNC gene groups

References: PMID:24916032.

Members (16):
CTAGE16P, CTAGE8, CTAGE6, CTAGE9, CTAGE3P, CTAGE12P, CTAGE15, CTAGE10P, CTAGE11P, CTAGE4, CTAGE14P, CTAGE13P, MIA3, CTAGE1, CTAGE7P, MIA2

Identifier: HGNC group 907
